axonemal doublet microtubule
Mus musculus, Gene Ontology annotations

A cellular anatomical entity that is part of an axoneme consisting of a doublet microtubule.

Identifier: GO:0097545
Synonyms: axonemal outer doublet; axoneme outer doublet
Parent terms: is a cellular anatomical structure; part of axoneme
Child terms with annotated genes: A axonemal microtubule (47); axonemal microtubule doublet inner sheath (49)
Aspect: cellular component
Evidence codes: IDA direct assay; ISS sequence or structural similarity

Genes annotated directly (3):
- Cfap73 (cilia and flagella associated protein 73): located in, ISS
- Drc3 (dynein regulatory complex subunit 3): located in, IDA PMID:39092789
- Cfap100 (cilia and flagella associated protein 100): located in, ISS

Further genes annotated to more specific terms (50):
- Cfap161 (cilia and flagella associated protein 161)
- Cimip2a (ciliary microtubule inner protein 2A)
- Pierce2 (piercer of microtubule wall 2)
- Cimip2c (ciliary microtubule inner protein 2C)
- Tekt5 (tektin 5)
- Efhc2 (EF-hand domain (C-terminal) containing 2)
- Cfap90 (cilia and flagella associated protein 90)
- Tekt2 (tektin 2)
- Spmip11 (sperm microtubule inner protein 11)
- Nme7 (NME/NM23 family member 7)
- Efhb (EF hand domain family, member B)
- Tssk6 (testis-specific serine kinase 6)
- Spmip5 (sperm microtubule inner protein 5)
- Ribc2 (RIB43A domain with coiled-coils 2)
- Spmip9 (sperm microtubule inner protein 9)
- Cfap107 (cilia and flagella associated protein 107)
- Cfap68 (cilia and flagella associated protein 68)
- Efhc1 (EF-hand domain (C-terminal) containing 1)
- Efcab6 (EF-hand calcium binding domain 6)
- Cfap95 (cilia and flagella associated protein 95)
- Dusp21 (dual specificity phosphatase 21)
- Cfap144 (cilia and flagella associated protein 144)
- Tekt3 (tektin 3)
- Tektl1 (tektin like 1)
- Mns1 (meiosis-specific nuclear structural protein 1)
- Enkur (enkurin, TRPC channel interacting protein)
- Cfap210 (cilia and flagella associated protein 210)
- Ribc1 (RIB43A domain with coiled-coils 1)
- Cfap77 (cilia and flagella associated protein 77)
- Pierce1 (piercer of microtubule wall 1)
- Cfap276 (cilia and flagella associated protein 276)
- Cfap206 (cilia and flagella associated protein 206)
- Spaca9 (sperm acrosome associated 9)
- Tektip1 (tektin bundle interacting protein 1)
- Spmip6 (sperm microtubule inner protein 6)
- Cfap20 (cilia and flagella associated protein 20)
- Dusp3 (dual specificity phosphatase 3 (vaccinia virus phosphatase VH1-related))
- Saxo4 (stabilizer of axonemal microtubules 4)
- Cfap141 (cilia and flagella associated protein 141)
- Spag8 (sperm associated antigen 8)
- Cimip2b (ciliary microtubule inner protein 2B)
- Cfap45 (cilia and flagella associated protein 45)
- Tekt4 (tektin 4)
- Spmip10 (sperm microtubule inner protein 10)
- Cfap53 (cilia and flagella associated protein 53)
- Tekt1 (tektin 1)
- Pacrg (PARK2 co-regulated)
- Cfap126 (cilia and flagella associated protein 126)
- Cfap52 (cilia and flagella associated protein 52)
- Spmip8 (sperm microtubule inner protein 8)
